Organism: Rattus norvegicus
Source: Rat Genome Database disease ontology annotations
Evidence codes: ISO sequence orthology

Genes annotated directly (2):
- Csrp3 (cysteine and glycine rich protein 3): ISO from ClinVar PMID:25741868
- Zbtb20 (zinc finger and BTB domain containing 20): ISO from OMIM; ISO from CTD PMID:25017102; ISO from ClinVar PMID:25017102

Disease: Primrose Syndrome
Identifier: DOID:9001681
Synonyms: ossified ear cartilages with mental deficiency, muscle wasting, and bony changes; PRIMS
Parent terms: is a intellectual disability; is a calcinosis; is a syndrome; is a auditory system disease; is a muscular atrophy; is a Multiple Abnormalities
